Organism: Homo sapiens
Source: Rat Genome Database disease ontology annotations
Evidence codes: IAGP association of genotype and phenotype

Genes annotated directly (1):
- CST3 (cystatin C): IAGP from ClinVar; IAGP from OMIM; IAGP from ClinVar PMID:25741868

Disease: autosomal dominant adult-onset leukodystrophy without amyloid angiopathy
A leukodystrophy characterized by adult onset of variable neurologic symptoms, including recurrent hemiplegic migraine associated with transient focal deficits, progressive motor abnormalities, and cognitive decline; brain imaging changes involving the deep cerebral white matter, posterior limb of the internal capsule, middle cerebellar peduncles, cerebral peduncles, and globus pallidus; micro- to macrocystic degeneration and cystatin C aggregates in the neuropil; and decreased cystatin C levels in serum and cerebrospinal fluid that has material basis in heterozygous mutation in the CST3 gene on chromosome 20p11.
Identifier: DOID:0070788
Synonyms: ADLDWA
Parent terms: is a autosomal dominant disease; is a leukodystrophy
